# wide

Organism: Homo sapiens
Source: Harmonizome dataset GeneRIF Biological Term Annotations
Set type: biological term
Association: gene-biological term associations from literature-supported statements describing functions of genes
Measurement: association by literature curation

Genes (332):
CBX1, HLA-DQA1, HBB, PTPRJ, CYP4V2, CR1, POLG, WDR62, CDKN2B-AS1, FLNA, ATRX, CCL2, BAIAP2, MT-TL1, ABCB1, ACADS, CD4, FCGR3A, ARHGAP18, SATB1, FCGR2A, NEUROG3, MELK, GAA, TERT,
CCR5, MTOR, GJB2, CHAT, MIR98, ANXA1, NOD1, FGF2, MAP3K5, THRB, SOCS3, SLC25A5, TLR7, HNF1B, AKAP13, EDN1, CIZ1, TSHR, STAT6, HAMP, KISS1, WRN, RDH13, GNAS, MTDH,
SRD5A2, NQO1, RAC2, PROCR, P2RX1, MIR99A, CRB1, NKX6-1, HSPA1A, PRRT2, USF1, EPB41L4B, FPR2, P2RY12, FGFR3, APC, MKI67, KIT, OCA2, TLR10, PSEN1, TET2, MYO1B, TGM4, KCNMA1,
AS3MT, FOXP3, APOBEC3G, TARDBP, FGFR1, FLT4, SNCA, CAMKMT, AIRE, TGM2, MYO1A, ABCG2, PON1, KDR, SACS, GHRL, MYOC, B3GLCT, USF2, NRBP1, PTGS2, GDAP1, SAMHD1, SOX2, GATA6,
IL33, VTRNA2-1, CD28, CTLA4, PIK3CA, KLRK1, WIPI1, BBS1, WASF1, LRTOMT, TNFSF10, SULT1A1, CYP17A1, HMOX1, ZBTB16, IDH1, GPLD1, PRKD1, HTR1A, TM4SF5, IRF3, YBX1, POMT2, CDH1, SCN1A,
IRF5, RHOH, BBS9, DMP1, NKX3-1, FMR1, NF1, RARA, VHL, DRD1, ATP7B, CDSN, BACE1, SOCS1, SOD1, CYP19A1, CCR2, APP, LRRK2, TNC, GCM2, CHRNA5, MMRN1, FGF21, HLA-DRB1,
AHR, MBD4, PON2, FKBP6, STAU1, CD47, TG, GALNS, TUBA1A, LMNA, PAX2, TNFSF11, CRP, SKP2, SCN2A, TLR3, CD27, RAC1, NAXD, CDKN1A, NPPB, CD44, MT-CO1, NRXN1, TIMP3,
TBX1, STX1A, YAP1, PAX5, DDX3X, TPSD1, NDRG1, FKRP, TLR9, ST14, NIPBL, CASTOR1, EWSR1, TP63, CYP3A4, EGFR, MIR34A, WAS, CEP290, SHH, MSTN, RSRC1, PGF, CIITA, FUS,
KCNV2, FASLG, GCH1, HSPA7, CYLD, AR, CDA, ABCA4, RYR1, MAPT, KIF1B, TMPRSS11D, TLR6, FLT3, ESR1, ACKR3, PGR, ICOS, GPER1, KLK3, CTAG2, F7, HDAC1, TMBIM6, SRC,
PTGES3, RET, HSP90AA1, NLGN4X, SPAST, PRAME, GUCY1A2, IL24, FOLH1, CALM1, MDK, MLH1, BDNF, BRAF, FN1, ASAH1, ZEB2, CLU, TLR5, SLC2A9, CDH23, MECP2, FGF10, APOE, ZNF350,
NCAM1, INHBB, NLRP3, CHST6, PHEX, PSEN2, GCK, MIR210, RUVBL2, TMPRSS2, MYO1C, L3MBTL1, ST7, SCGB1A1, FGF23, BBC3, SFTPD, IHH, ZAP70, TAS1R3, BRCA2, MUC1, MAP1S, F2, KCND3,
COL10A1, EBAG9, POLH, IGHV4-59, SMC1A, CYP3A5, VWF, MYC, RUNX2, CYP4F22, SMARCB1, MPZ, LGALS3, SLC9A4, CFTR, KCNQ2, CA2, PTPN13, BRCA1, CDH16, RDH12, IGF1, CAGE1, DCX, PAX8,
CPS1, ESR2, LEP, CUL4A, PGRMC1, NR1I2, FTO, HIF1A, COL7A1, MLLT3, HS3ST2, AMHR2, NUP98, WT1, IL18, SIRPA, HIC1, TGFB1, ABCB4, PKHD1, PTEN, NOD2, RYR3, TLR1, SLC6A4,
MIR181A1, TLR8, GALC, FGFR2, CACNA1H, OLIG2, APOA1
